Relations of Homo sapiens ZNF683 in curated interaction databases, through Pathway Commons

ZNF683 interacts with CYSRT1 (IntAct/BioGRID) [PMID 32296183]; KRTAP6-2 (IntAct/BioGRID) [PMID 32296183]; PRR20A (BioGRID) [PMID 32296183]; PRR20B (BioGRID) [PMID 32296183]; PRR20C (BioGRID) [PMID 32296183]; PRR20D (IntAct/BioGRID) [PMID 32296183]; PRR20E (BioGRID) [PMID 32296183]; RHOXF2 (IntAct/BioGRID) [PMID 32296183]; ZNF330 (IntAct/BioGRID) [PMID 32296183].